Organism: Gallus gallus
Source: Gene Ontology annotations
Aspect: molecular function
Evidence codes: IEA electronic annotation

Genes annotated directly (3):
- FYN (FYN proto-oncogene, Src family tyrosine kinase): enables, IEA
- LCK (LCK proto-oncogene, Src family tyrosine kinase): enables, IEA
- SRC (SRC proto-oncogene, non-receptor tyrosine kinase): enables, IEA

Further genes annotated to more specific terms (4):
ARL1, HRAS, PDGFRB, PLAA

GO term: phospholipase activator activity
Binds to and increases the activity of a phospholipase, an enzyme that catalyzes of the hydrolysis of a glycerophospholipid.
Identifier: GO:0016004
Parent terms: is a lipase activator activity
Child terms with annotated genes: phospholipase A2 activator activity (1); phospholipase C activator activity (2); phospholipase D activator activity (1)
